GO0003323 type b pancreatic cell development
Mus musculus, miEAA, miRWalk GO mature

microRNAs (15):
- mmu-miR-106b-5p
- mmu-miR-124-3p
- mmu-miR-125b-5p
- mmu-mir-137
- mmu-miR-17-5p
- mmu-miR-195a-5p
- mmu-miR-20a-5p
- mmu-miR-223-3p
- mmu-miR-324-5p
- mmu-miR-326-3p
- mmu-miR-340-5p
- mmu-miR-362-5p
- mmu-miR-375-3p
- mmu-miR-466h-5p
- mmu-miR-758-3p
